Organism: Homo sapiens
Source: Harmonizome dataset HMDB Metabolites of Enzymes
Set type: metabolite
Association: protein-metabolite associations by manual literature curation
Measurement: association by literature curation

Genes (34):
APOA1, APOA4, APOA5, APOB, APOC3, APOE, CD36, CEL, CES1, CETP, CPT1A, CPT1B, CPT2, DGAT1, DGAT2, LIPA, LIPC, LIPE, LIPF, LIPG, LPL, MGLL, MOGAT1, MOGAT2, MOGAT3,
MTTP, P4HB, PLB1, PNLIP, PNLIPRP1, PNLIPRP2, PNPLA3, PNPLA4, SLC27A1

Gene set: TG(14:1(9Z)/20:3(5Z,8Z,11Z)/20:4(8Z,11Z,14Z,17Z))
Link: http://www.hmdb.ca/metabolites/HMDB48018
